# negative regulation of uracil import across plasma membrane

Organism: Candida albicans SC5314
Source: Gene Ontology annotations
Aspect: biological process
Evidence codes: IEA electronic annotation

Any process that stops, prevents or reduces the frequency, rate or extent of uracil import across plasma membrane.

Genes annotated directly (1):
- RSP5 (NEDD4 family E3 ubiquitin-protein ligase): acts upstream of or within, IEA

Identifier: GO:1905530
Parent terms: is a negative regulation of transmembrane transport; is a regulation of uracil import across plasma membrane
Regulates: negatively regulates uracil import across plasma membrane
